Zfp704
Mus musculus, miEAA, NPInter mature

microRNAs (15):
mmu-miR-130a-3p, mmu-miR-130b-3p, mmu-miR-130c, mmu-miR-148a-3p, mmu-miR-148b-3p, mmu-miR-149-5p, mmu-miR-152-3p, mmu-miR-301a-3p, mmu-miR-301b-3p, mmu-miR-3064-5p, mmu-miR-3085-3p, mmu-miR-6240, mmu-miR-6341, mmu-miR-6389, mmu-miR-721
